negative regulation of bleb assembly
Dictyostelium discoideum, Gene Ontology annotations

Any process that stops, prevents or reduces the frequency, rate or extent of bleb assembly.

Identifier: GO:1904171
Synonyms: down regulation of bleb assembly; down regulation of cell blebbing; down-regulation of bleb assembly; down-regulation of cell blebbing; downregulation of bleb assembly; downregulation of cell blebbing
Parent terms: is a negative regulation of plasma membrane bounded cell projection assembly; is a regulation of bleb assembly
Regulates: negatively regulates bleb assembly
Aspect: biological process
Evidence codes: IMP mutant phenotype

Genes annotated directly (1):
- forA (actin binding protein): acts upstream of or within, IMP PMID:26415699
